cell adhesion involved in single-species biofilm formation
Escherichia coli K-12, Gene Ontology annotations

The attachment of a cell to a solid substrate, via cell adhesion molecules, during the formation of a biofilm composed of microorganisms of the same species.

Identifier: GO:0043709
Parent terms: is a cell adhesion involved in biofilm formation; part of single-species submerged biofilm formation
Aspect: biological process
Evidence codes: IBA biological aspect of ancestor; IDA direct assay; IEA electronic annotation; IMP mutant phenotype

Genes annotated directly (13):
- ycbV (putative fimbrial protein YcbV): acts upstream of or within, IMP PMID:20345943 | involved in, IBA
- yraK (putative fimbrial adhesin YraK): acts upstream of or within, IMP PMID:20345943 | involved in, IBA
- dgcZ (diguanylate cyclase DgcZ): acts upstream of or within, IMP PMID:19460094 | involved in, IBA
- elfA (putative laminin-binding fimbrial subunit): acts upstream of or within, IMP PMID:20345943 | involved in, IBA
- pgaD (poly-N-acetyl-D-glucosamine synthase subunit PgaD): involved in, IEA
- yehA (putative fimbrial adhesin YehA): acts upstream of or within, IMP PMID:20345943
- yadC (fimbrial tip-adhesin YadC): acts upstream of or within, IMP PMID:20345943 | involved in, IBA
- yfaL (putative autotransporter adhesin YfaL): acts upstream of or within, IMP PMID:15659678
- ycbU (putative fimbrial protein YcbU): acts upstream of or within, IMP PMID:20345943 | involved in, IBA
- yadK (putative fimbrial protein YadK): acts upstream of or within, IMP PMID:20345943 | involved in, IBA
- ymdF (stress-induced bacterial acidophilic repeat motifs-containing protein YmdF): acts upstream of or within, IMP PMID:35798749
- yeeJ (inverse autotransporter adhesin): involved in, IDA PMID:28900103; IEA
- elfG (putative fimbrial-like adhesin protein): acts upstream of or within, IMP PMID:20345943 | involved in, IBA

Genes annotated directly: involved in, IBA (32):
ydeR, dgcJ, ydeQ, sfmF, yfcQ, ybgD, yadL, fimH, dgcN, dgcF, fimG, cdgI, dgcP, yadN, yfcV, fimF, fimA, yfcR, sfmH, dgcC, yraH, yadM, ydeS, dgcI, dosC,
dgcM, fimI, ygiL, yehD, sfmA, dgcQ, yfcP
